Gene set: MP_BIG_EARS
Species: Mus musculus
Database: MSigDB 2026.2.Mm, Mammalian Phenotype Ontology
Description: outer ears of a greater than normal size
Exact source: MP:0000017

Members (5):
Kmt2a, Msx2, Edaradd, Gsdma3, Col1a1
